U12-type spliceosomal complex (GO:0005689)
Caenorhabditis elegans, WormEnrichr library Coexpression Predicted GO Cellular Component 2018

Set type: genes predicted for the term from their co-expression with genes already linked to it

Genes (123):
- mdf-2 (HORMA domain-containing protein;Mitotic spindle assembly checkpoint protein MAD2A)
- repo-1 (Splicing factor 3A subunit 2)
- cpf-2 (RRM domain-containing protein)
- cir-1 (CBF1-interacting co-repressor CIR N-terminal domain-containing protein)
- brc-1 (Breast cancer type 1 susceptibility protein homolog;RING-type E3 ubiquitin transferase BRCA1)
- Y48A6B.3 (Putative H/ACA ribonucleoprotein complex subunit 2-like protein)
- sftb-6 (Splicing factor 3B subunit 6-like protein)
- mdt-18 (Mediator of RNA polymerase II transcription subunit 18)
- adbp-1 (Adr-2-binding protein 1)
- snu-13 (Small nuclear ribonucleoprotein associated homolog 13)
- rnp-3 (RRM domain-containing protein)
- cdl-1 (Histone RNA hairpin-binding protein)
- lin-54 (CRC domain-containing protein;Protein lin-54)
- lsm-3 (U6 snRNA-associated Sm-like protein LSm3)
- rbm-22 (Pre-mRNA-splicing factor RBM22)
- ceh-21 (Homeobox protein ceh-21)
- snr-6 (putative small nuclear ribonucleoprotein E)
- arv-1 (Protein ARV)
- elb-1 (Ubiquitin-like domain-containing protein)
- uaf-2 (RNA-binding protein;Splicing factor U2AF 35 kDa subunit)
- wdr-46 (WD repeat-containing protein 46)
- mis-12 (uncharacterized protein)
- ubl-5 (Ubiquitin-like protein 5)
- T07F10.3 (RRM domain-containing protein)
- cyn-11 (Peptidyl-prolyl cis-trans isomerase 11)
- blos-4 (Biogenesis of lysosome-related organelles complex 1 subunit 4)
- his-72 (Histone H3.3 type 2)
- T01C3.2 (Transcription and mRNA export factor ENY2)
- rpb-7 (DNA-directed RNA polymerase II subunit RPB7)
- dpff-1 (Zinc finger protein dpff-1)
- rsp-2 (putative splicing factor, arginine/serine-rich 2)
- snr-3 (Sm domain-containing protein;putative small nuclear ribonucleoprotein Sm D1)
- sex-1 (Steroid hormone receptor family member cnr14)
- asd-1 (RRM domain-containing protein)
- ned-8 (Ubiquitin-like protein NEDD8)
- tipn-1 (Protein TIPIN homolog)
- pig-1 (Maternal embryonic leucine zipper kinase)
- lgg-1 (Protein lgg-1)
- ska-1 (SKA complex subunit 1)
- bir-1 (Chromosomal passenger complex protein bir-1)
- cox-5A (Cytochrome c oxidase subunit 5A, mitochondrial)
- rpb-5 (DNA-directed RNA polymerases I, II, and III subunit RPABC1)
- snr-4 (putative small nuclear ribonucleoprotein Sm D2)
- hmg-1.1 (HMG box domain-containing protein)
- snrp-3 (U1 small nuclear ribonucleoprotein C)
- hpl-2 (Chromobox protein homolog hpl-2)
- csc-1 (Chromosome segregation and cytokinesis defective protein 1)
- rnp-7 (U1 small nuclear ribonucleoprotein 70 kDa)
- mrg-1 (Mortality factor related protein 1)
- pot-1 (Protection of telomeres homolog 1)
- top-1 (DNA topoisomerase 1)
- rsp-6 (putative splicing factor, arginine/serine-rich 6)
- bud-31 (Protein BUD31 homolog)
- rpb-10 (DNA-directed RNA polymerases I, II, and III subunit RPABC5)
- dnj-23 (J domain-containing protein)
- Y39G8B.2 (NADP-dependent oxidoreductase domain-containing protein)
- kbp-2 (Mediator of RNA polymerase II transcription subunit 21)
- snr-2 (putative small nuclear ribonucleoprotein-associated protein B)
- dyrb-1 (Dynein light chain roadblock)
- orc-2 (Origin recognition complex subunit 2)
- hrpa-1 (Heterogeneous nuclear ribonucleoprotein A1)
- cdt-1 (CDT1 Geminin-binding domain-containing protein)
- snfc-5 (SWI/SNF Subunit INI1 DNA binding domain-containing protein)
- kbp-3 (Kinetochore-binding protein 3)
- lsm-1 (U6 snRNA-associated Sm-like protein LSm1)
- glb-26 (Globin-like protein 26)
- hlh-2 (Helix-loop-helix protein hlh-2)
- lin-37 (uncharacterized protein)
- phip-1 (Sex-regulated protein janus-B)
- fndc-1 (FUN14 domain-containing protein fndc-1)
- cdc-73 (Cell division cycle protein 73)
- htz-1 (Histone H2A.V)
- rsp-3 (putative splicing factor, arginine/serine-rich 3)
- snr-7 (putative small nuclear ribonucleoprotein G)
- cyk-4 (Rac GTPase-activating protein 1)
- rpb-6 (putative DNA-directed RNA polymerases I, II, and III subunit RPABC2)
- taf-10 (Transcription initiation factor TFIID subunit 10)
- rnp-2 (RRM domain-containing protein)
- eelo-1 (Early ELOngation arrest)
- ash-2 (B30.2/SPRY domain-containing protein;Set1/Ash2 histone methyltransferase complex subunit ash-2)
- chaf-1 (Chromatin assembly factor 1 subunit A dimerization domain-containing protein)
- pola-1 (DNA polymerase)
- rpb-12 (DNA-directed RNA polymerases I, II, and III subunit RPABC4)
- lin-65 (ML domain-containing protein;RING-type domain-containing protein;uncharacterized protein)
- hel-1 (Spliceosome RNA helicase DDX39B homolog)
- cks-1 (Cyclin-dependent kinases regulatory subunit)
- spcs-2 (Signal peptidase complex subunit 2)
- dib-1 (Thioredoxin-like protein)
- dpy-30 (Dosage compensation protein dpy-30)
- rpb-8 (putative DNA-directed RNA polymerases I, II, and III subunit RPABC3)
- smo-1 (Small ubiquitin-related modifier)
- knl-3 (Kinetochore NuLl)
- apc-11 (Anaphase-promoting complex subunit 11)
- tass-1 (Protein FAM32A)
- rsp-8 (RNA-binding protein;RRM domain-containing protein)
- sftb-2 (PSP proline-rich domain-containing protein)
- hsb-1 (Heat shock factor-binding protein 1)
- kbp-4 (KNL (kinetochore null) Binding Protein)
- F54E7.9 (N-terminal methionine N(alpha)-acetyltransferase NatE)
- sas-6 (Spindle assembly abnormal protein 6)
- snr-1 (Small nuclear ribonucleoprotein Sm D3)
- rsp-4 (putative splicing factor, arginine/serine-rich 4)
- mog-3 (Pre-mRNA-splicing factor CWC25 homolog)
- pmlr-1 (FHA domain-containing protein)
- snr-5 (putative small nuclear ribonucleoprotein F)
- baf-1 (Barrier-to-autointegration factor 1)
- ung-1 (Uracil-DNA glycosylase)
- lsm-4 (putative U6 snRNA-associated Sm-like protein LSm4)
- cyb-1 (G2/mitotic-specific cyclin-B1)
- rbx-1 (RING-box protein 1)
- set-1 (Histone-lysine N-methyltransferase set-1;SET domain-containing protein)
- dss-1 (putative 26S proteasome complex subunit dss-1)
- nap-1 (Nucleosome assembly protein 1-like 1)
- rfc-3 (Replication factor C subunit 3)
- copz-1 (putative coatomer subunit zeta)
- sys-1 (Beta-catenin homolog sys-1)
- elof-1 (Transcription elongation factor 1 homolog)
- lido-9 (Alcohol dehydrogenase transcription factor myb/sant-like protein)
- lmp-1 (LAMP family protein lmp-1)
- W09G3.8 (Immediate early response 3-interacting protein 1)
- ZK856.11 (putative RNA-binding protein EIF1AD)
- crn-1 (Flap endonuclease 1)
- kin-10 (Casein kinase II subunit beta)
